Relations of Homo sapiens RAB6B in curated interaction databases, through Pathway Commons

RAB6B interacts with ACOX1 (IntAct/BioGRID) [PMID 28514442, 33961781]; ACVR1 (BIND/HPRD) [PMID 15761153]; ACVR2B (BioGRID) [PMID 33961781]; ADARB1 (BioGRID) [PMID 32433965]; AKAP1 (BioGRID) [PMID 34079125]; APBA1 (IntAct) [PMID 23737971]; APEX1 (BioGRID) [PMID 28986522]; APP (IntAct) [PMID 23737971]; AQP9 (BioGRID) [PMID 33961781]; ARF1 (BioGRID) [PMID 26344197]; BAG6 (BioGRID) [PMID 30804014]; BCAP31 (BioGRID) [PMID 31588230]; BICD2 (IntAct/BioGRID) [PMID 32296183]; BMPR1B (BIND/HPRD) [PMID 15761153]; CALR3 (BioGRID) [PMID 33961781]; CCDC117 (IntAct/BioGRID) [PMID 28514442, 33961781]; CFTR (IntAct) [PMID 36012204]; CHM (IntAct/BioGRID) [PMID 28514442, 33961781]; CHML (IntAct/BioGRID) [PMID 28514442, 33961781]; CNGA3 (IntAct/BioGRID) [PMID 28514442, 33961781]; COG6 (IntAct/BioGRID) [PMID 27107012, 32296183]; CUL9 (IntAct/BioGRID) [PMID 28514442, 33961781]; DDX24 (BioGRID) [PMID 35864588]; DGUOK (BioGRID) [PMID 26186194]; DIPK1A (BioGRID) [PMID 33961781].
RAB6B interacts with DNAAF2 (IntAct/BioGRID) [PMID 26186194, 28514442, 33961781]; EGFL7 (BioGRID) [PMID 33961781]; ERC1 (BioGRID/HPRD) [PMID 11929610]; ESR1 (IntAct/BioGRID) [PMID 31527615]; ETFA (BioGRID) [PMID 26344197]; FLYWCH2 (BioGRID) [PMID 33961781]; FOXO1 (BioGRID) [PMID 36964488]; GATA4 (BioGRID) [PMID 35182466]; GDI1 (IntAct/BioGRID) [PMID 28514442, 33961781, 35271311]; GDI2 (IntAct/BioGRID) [PMID 28514442, 33961781, 35271311]; GPM6A (BioGRID) [PMID 33961781]; GRB2 (IntAct) [PMID 17474147]; HAX1 (IntAct/BioGRID) [PMID 26186194, 28514442, 33961781]; HEXIM1 (BioGRID) [PMID 29845934]; HNRNPL (BioGRID) [PMID 28611215]; HSPA8 (BioGRID) [PMID 32687490]; ISOC2 (BioGRID) [PMID 33961781]; KIF20A (BioGRID/HPRD) [PMID 10893188]; KRT17 (BioGRID) [PMID 29859926]; LDHA (BioGRID) [PMID 26344197]; LNX2 (IntAct/BioGRID) [PMID 27107012]; LYPD1 (IntAct/BioGRID) [PMID 28514442, 33961781]; MAPT (IntAct) [PMID 35063084]; MARCHF4 (BioGRID) [PMID 33961781]; MAVS (IntAct/BioGRID) [PMID 28514442].
RAB6B interacts with MEOX2 (BioGRID) [PMID 32296183]; MTMR1 (IntAct/BioGRID) [PMID 28514442, 33961781]; MYC (BioGRID) [PMID 36424410]; NR2C2 (BioGRID) [PMID 30463901]; NUFIP1 (IntAct/BioGRID) [PMID 26186194, 28514442, 33961781]; OCRL (IntAct/BioGRID) [PMID 28514442, 32203420, 33961781]; OR10H2 (BioGRID) [PMID 33961781]; PCBP3 (BioGRID) [PMID 33961781]; PCDHA12 (BioGRID) [PMID 33961781]; PCDHAC2 (IntAct/BioGRID) [PMID 28514442, 33961781]; PCDHGB2 (BioGRID) [PMID 33961781]; PCDHGB5 (BioGRID) [PMID 33961781]; PLEKHA4 (BioGRID) [PMID 31091453]; PMM1 (IntAct/BioGRID) [PMID 32296183]; PRKN (BioGRID) [PMID 35256949]; PRNP (IntAct/BioGRID) [PMID 29791485]; RAB1A (BioGRID) [PMID 26344197]; RAB1B (BioGRID) [PMID 26344197]; RAB2A (BioGRID) [PMID 26344197]; RAB33B (BioGRID) [PMID 33961781]; RAB41 (IntAct/BioGRID) [PMID 28514442, 33961781]; RAB4A (BioGRID) [PMID 37232246]; RAB5A (IntAct/BioGRID) [PMID 31980649]; RAB6A (IntAct/BioGRID) [PMID 28514442, 33961781]; RAB6C (IntAct/BioGRID) [PMID 28514442, 33961781].
RAB6B interacts with RABGAP1 (HPRD) [PMID 10893188]; RABGGTA (IntAct/BioGRID) [PMID 28514442, 33961781]; RABGGTB (IntAct/BioGRID) [PMID 28514442, 33961781]; RAP1GDS1 (IntAct/BioGRID) [PMID 32296183, 33961781]; RING1 (BioGRID) [PMID 33961781]; RNF20 (IntAct/BioGRID) [PMID 28514442, 33961781]; RPA1 (BioGRID) [PMID 24332808]; RPA2 (BioGRID) [PMID 24332808]; RPA3 (BioGRID) [PMID 24332808]; RXFP1 (BioGRID) [PMID 33961781]; SBF1 (IntAct/BioGRID) [PMID 28514442, 33961781]; SCCPDH (IntAct/BioGRID) [PMID 28514442, 33961781]; SH2B2 (IntAct/BioGRID) [PMID 32296183]; SHPK (BioGRID) [PMID 33961781]; SLC12A4 (BioGRID) [PMID 33961781]; SLC12A6 (BioGRID) [PMID 33961781]; SMAD1 (BIND/HPRD) [PMID 15761153]; SNAP25 (IntAct) [PMID 30610939]; SPCS3 (BioGRID) [PMID 35271311]; TARBP1 (IntAct/BioGRID) [PMID 28514442, 33961781]; TGFBR1 (BIND/HPRD) [PMID 15761153]; TGFBR2 (IntAct/BioGRID) [PMID 26186194, 28514442, 33961781]; TMPRSS11A (BioGRID) [PMID 33961781]; TMT1A (BioGRID) [PMID 34079125]; TPCN2 (IntAct/BioGRID) [PMID 28514442, 33961781].
RAB6B interacts with TRIM31 (BioGRID) [PMID 34650049]; UBE2O (BioGRID) [PMID 36273042]; UQCRC2 (BioGRID) [PMID 26344197]; USP32 (IntAct/BioGRID) [PMID 28514442, 33961781]; VASH1 (IntAct/BioGRID) [PMID 28514442]; VPS13B (BioGRID) [PMID 33961781]; ZNF131 (BioGRID) [PMID 26841866].